Organism: Homo sapiens
Source: Harmonizome dataset CCLE Cell Line Gene CNV Profiles
Set type: cell line
Association: gene-cell line associations by copy number variation of gene across cell lines
Measurement: copy number variation by microarray

High copy number (107):
TNS1, IQCB1, CACNA2D3, ZNF230, TRIB1, POTEM, NR3C2, LINC00861, NSMCE2, ZDHHC14, CATSPER2, VHL, CKMT1A, PTPRN2, HSF2BP, GOLGA8T, SLC66A2, HSBP1L1, TXNL4A, KCNG2, CTDP1, RBFA, SALL3, LINC00908, LOC100131655,
ADAM18, NFATC1, ATP9B, ZNF516, LOC339298, MBD1, CFAP53, CXXC1, MIR4320, SKA1, MYO5B, GALR1, TSHZ1, PTGR3, PARD6G-AS1, PARD6G, SNORD58B, RPL17, SNORD58C, SNORD58A, MIR1539, SCARNA17, RPL17-C18orf32, C18orf32, ACAA2,
LOC400655, MAPK4, MRO, ZNF236, ME2, ELAC1, LIPG, TIMM21, FBXO15, C18orf63, ADNP2, LINC01630, LOC100505817, SMIM21, ZBTB7C, CNDP1, ZNF407-AS1, CNDP2, ZNF407, MBP, MEX3C, CYB5A, DCC, DIPK1C, NETO1,
HDHD2, MIR4743, IER3IP1, SMAD2, ATP5F1A, LINC00305, SERPINB8, HMSD, SERPINB10, IGLL3P, ARK2N, HAUS1, SERPINB2, PIAS2, DYM, CD226, ELOA3DP, ELOA2, ELOA3BP, ELOA3P, KATNAL2, LOC400654, ARK2C, MIR4744, FECH,
ONECUT2, NARS1, ST8SIA3, BOD1L2, LINC-ROR, TMX3, PMAIP1

Low copy number (582):
GRIN2A, ARHGAP44, SOX15, LOC644172, KIF20A, CDC23, REEP2, WNT8A, FAM53C, ETF1, SNORD63, HSPA9, PURA, IGIP, ECSCR, SNORA74A, SNHG4, SPATA24, MZB1, SLC23A1, PROB1, USP29, SAT2, FXR2, SHBG,
NIPAL4, ATP1B2, BRD8, EGR1, GFRA3, NME5, CDC25C, STING1, CYSTM1, KDM3B, DNAJC18, FAM13B, PKD2L2, MYOT, NPY6RP, HNRNPA0, MATR3, PAIP2, CYFIP2, CRHR1, CXXC5, ACSM2B, KLHL3, MIR874, NRG2,
BTF3, ANKRA2, UTP15, TMEM174, FOXD1, TMEM171, MIR4804, LINC03122, PMCHL2, RPS23, MIR4803, MAP1B, ENC1, HEXB, GCNT4, ZCCHC9, ZBED3, SNORA47, AGGF1, CRHBP, DHFR, MTRNR2L2, FAM151B, S100Z, F2R,
NCRUPAR, OTP, CARTPT, PTCD2, MRPS27, TNPO1, ANKRD34B, MCCC2, LRRTM2, UBE2D2, BDP1, CMYA5, MIR3977, SCARNA18, ATP6AP1L, NSA2, GFM2, STXBP4, TENT2, BHMT, BHMT2, DMGDH, MIR5003, JMY, F2RL2,
LOC644936, SPZ1, WDR41, TMEM167A, FCHO2, SMC2, GPLD1, DCANP1, TIFAB, MACROH2A1, LINC02900, CXCL14, SMAD5-AS1, LOC389332, VTRNA2-1, SMAD5, TP53, FAM169A, PSEN1, NUMB, RIOX1, TBCA, SCAMP1, ADAM20, POLK,
POC5, HMGCR, ZFYVE16, THBS4, ZBED3-AS1, MSH3, ACOT12, F2RL1, KGD4, CDK7, CCDC125, CENPH, CCNB1, TAF9, SLC30A5, ADAM20P1, SIL1, CAMLG, SEC24A, C5orf24, DDX46, PITX1, IL9, SLC25A48, LECT2,
TGFBI, XTBD1, SAR1B, PABPC4, NEUROG1, MAP3K9, MED6, DCAF4, XRCC4, PPIEL, MTX3, LOC145474, RBM25, RASGRF2, MARVELD2, RAD17, ERH, SLC39A9, ADAM21, LOC100289511, SLC10A1, SUSD6, SRSF5, CCDC177, PLEKHD1,
EXD2, CATSPER3, MIR4461, TXNDC15, PCBD2, MIR3661, LOC340074, UBE2B, SKP1, CDKL3, TCF7, RDH11, ARG2, VTI1B, PIGH, ZFYVE1, HOMER1, LHFPL2, PLEK2, EIF2S1, ACOT6, PNMA1, ZNF410, SNORD56B, ENTPD5,
PTGR2, CD180, DNAL1, ACOT4, FCF1, PROX2, AREL1, DLST, RPS6KL1, YLPM1, NPC2, ISCA2, MIR4709, FOS, PGF, LINC01220, TMED10, NEK9, JDP2, ZNF366, TEX21P, EIF2B2, ZC2HC1C, MLH3, ADAM21P1,
COX16, SYNJ2BP, ACYP1, HAPLN1, TRPC7, CYLC2, BBOF1, ALDH6A1, ATP6V1D, TTC9, PCNX1, CKMT2, GPATCH2L, MIR4505, GPX2, CHURC1, RAB15, MIR4706, FNTB, CHURC1-FNTB, LOC100506321, ZBTB25, AKAP5, ACOT2, ZBTB1,
HSPA2, ANKRD31, PPP1R36, MTHFD1, NBPF22P, SYNJ2BP-COX16, LOC100289673, PPP2CA, FBXL21P, JADE2, SREK1IP1, SHISAL2B, KHDRBS2, RDH12, VRTN, SYNDIG1L, ABCD4, VSX2, PAPLN, IRF2BPL, CIPC, AP3B1, CKMT2-AS1, CRSP8P, TGFB3,
MAX, DCAF5, COQ6, FAM161B, ZFP36L1, MIR4708, FUT8-AS1, CCNH, COX7C, SNORD138, DIMT1, EDIL3, C5orf15, CENPK, PPWD1, NLN, RGS7BP, TRIM23, TRAPPC13, ZFYVE26, PDLIM4, SLC22A4, MIR3936, HIF1A-AS2, BNC2,
IL3, SLIRP-OT1, SLIRP, CERT1, ALKBH1, SPTLC2, SNW1, SERTAD4BP, ERG28, MIR4460, TMEM161B-DT, IFT43, FLVCR2, LINC01023, HSPA4, LEAP2, ZCCHC10, SOWAHA, SHROOM1, UQCRQ, GDF9, LRRC74A, VASH1, NOXRED1, MIR1260A,
NGB, SSBP2, CCDC196, PLEKHG3, MIR4280, P4HA2, ESR2, MIR9-2, MIR9-2HG, SLC8A3, IL4, IL13, SEPTIN8, CCNI2, GALNT16, DIO2, ST8SIA4, CT45A1, KIF2A, MIR583, SLC25A46, VDAC1, MIR1289-2, LOC100303749, HTR1A,
SGTB, LINC01554, SPATA9, GPR150, RFESD, ARSK, RHOBTB3, GLRX, ARHGEF28, CSF2, SPTB, MIR3936HG, TMEM232, ZDHHC22, ACSL6, EPB41L4A-AS1, SNORA13, STARD4, TSLP, GARIN2, LRRC70, MIR4633, ISOC1, SERINC5, EPB41L4A-AS2,
ATG10, AFF4, SNX29, ESRRB, ANGEL1, GSTZ1, TMED8, SAMD15, POMT2, VIPAS39, AHSA1, CTNNA1, LIX1, ERAP1, TMEM229B, IL5, KIF3A, RAD50, GIN1, MIR3660, PPIP5K2, MACIR, SKIC3, MINAR2, LOC100133050,
PCSK1, ISM2, RGMB-AS1, RGMB, LNPEP, PTPRK, SNAPC1, LOC100289230, SYT16, NREP-AS1, PALS1, SLC27A6, RIOK2, TMEM161B, TICAM2, TMED7-TICAM2, TMED7, ATG12, CDO1, SIPA1L1, SLCO4C1, BATF, RASA1, IRF1, SMOC1,
CETN3, MAN2A1, FAM81B, NUDT12, STON2, ERAP2, SNORA79, ERBIN, PDE8B, FAM174A, GRAMD2B, RNF180, ARL14EPL, GAPT, PLK2, PAM, LINC00992, CHD1, CAMK4, NREP, CCDC112, TRIM36, PGGT1B, FEM1C, SLC22A5,
MEF2C, LTBP2, AP3S1, SLCO6A1, CAST, MBLAC2, POLR3G, FAM170A, GTF2A1, SNCAIP-AS3, SNCAIP, ALDH7A1, PHAX, LVRN, VAV2, FNIP1, LOC100505841, LYRM7, HINT1, WDR36, PLEKHH1, SRFBP1, LOX, YTHDC2, TSSK1B,
SREK1, IPO11, NR2F1, MIR2277, ARRDC3-AS1, ARRDC3, PRRC1, C5orf63, SPMIP10, LYSMD3, CT45A3, CT45A2, ESM1, GZMA, GZMK, RNF138P1, CEP120, SEMA6A, MIR449B, MIR449C, MCIDAS, MIR449A, GPX8, CCNO, DHX29,
TSHR, ADAMTS19, HSPB3, SNX18, ZNF474, CARINH, SNX2, DPF3, DCP2, SMIM15, FTMT, FBN2, CTXN3, SLC12A2-DT, MARCHF3, MTREX, SLC12A2, MIR5687, ACO1, PRDM6, PPIC, CDC20B, ADAMTS6, SPOCK1, NR2F1-AS1,
DTWD2, KCNN2, FUT8, GTF2H2, TMEM63C, PLPP1, IL31RA, DDX4, PFKFB3, HIF1A, CSNK1G3, LRRC37A4P, HSD17B4, FSTL4, VCAN, MKLN1, ACTBL2, ACTN1, ANKRD55, LOC647859, IL6ST, POU5F2, EPB41L4A, CWC27, FER,
DIO2-AS1, CHSY3, RAPGEF6, MIER3, SETD9, PRR16, CDC42SE2, MEGF10, SNX24, GPBP1, RAB9BP1, STARD4-AS1, SLC38A9, MAP3K1, PJA2, LMNB1, ADCK1, EFNA5, SLF1, ZSWIM6, ERCC8, ZNF608, ELOVL7, ADGRV1, FBXL17,
SEPTIN14P20, CEP128, ELL2, IQGAP2, MIDEAS, LIN52, TTLL5

Set: HL60
Human acute myeloid leukemia established from the peripheral blood of a 35-year-old woman with acute myeloid leukemia (AML FAB M2) in 1976. (BRENDA Tissue and Enzyme Source Ontology, BTO_0000738)
